rno-miR-542-5p
Rattus norvegicus, miRDB v6.0

Method: targets predicted by MirTarget, scored from 50 to 100; a score above 80 is most likely real

Predicted targets, score 80 to 90 (3):
- Mboat2 (membrane bound glycerophospholipid O-acyltransferase 2)
- Extl1 (exostosin-like glycosyltransferase 1)
- Camlg (calcium modulating ligand)

Predicted targets, score 90 to 100 (1):
Wfdc1

Transcript models since retired from RefSeq, score 80 or more (1):
- NM_001014221
